microRNA set: cohesin complex
Species: Mus musculus
Database: miEAA, miRPathDB GO Cellular component mature

microRNAs (2):
- mmu-miR-450a-5p
- mmu-miR-1932
